PD233495
Homo sapiens, Probes & Drugs

Targets (4):
- FTL (ferritin light chain): biochemical pActivity 4.35
- MAPT (microtubule associated protein tau): biochemical pActivity 5.3
- TGR: biochemical pActivity 5.05
- TP53 (tumor protein p53): biochemical pActivity 4.95
